R7A(WBbt:0006857)
Caenorhabditis elegans, WormEnrichr library Anatomic Associations WormBase 2018

Set type: genes associated with an anatomical structure

Genes (26):
- arl-13 (ADP-ribosylation factor-like protein 13B)
- arl-6 (ADP-ribosylation factor-like protein 6)
- bbs-1 (BBSome complex member BBS1)
- bbs-2 (BBSome complex member bbs-2)
- bbs-5 (BBSome complex member bbs-5)
- bbs-8 (Tetratricopeptide repeat protein 8)
- cat-2 (Biopterin-dependent aromatic amino acid hydroxylase family profile domain-containing protein;Tyrosine 3-monooxygenase)
- ceh-13 (Homeobox protein ceh-13)
- che-13 (Intraflagellar transport protein che-13)
- che-2 (WD_REPEATS_REGION domain-containing protein)
- daf-25 (Dauer abnormal formation protein 25)
- dmd-3 (Doublesex- and mab-3-related transcription factor dmd-3)
- eat-20 (Abnormal pharyngeal pumping eat-20)
- ins-2 (putative insulin-like peptide beta-type 2)
- ldb-1 (LIM domain-binding protein 1;LIM interaction domain-containing protein)
- lov-1 (Location of vulva defective 1)
- mab-20 (Semaphorin-2A)
- mab-21 (Protein male abnormal 21)
- mab-23 (DM domain-containing protein mab-23)
- mab-3 (Protein male abnormal 3)
- mec-6 (Mechanosensory abnormality protein 6)
- osm-12 (BBSome complex member bbs-7)
- osm-5 (Intraflagellar transport protein 88 homolog)
- pkd-2 (Polycystin-2)
- sop-3 (Mediator complex subunit 1;Mediator of RNA polymerase II transcription subunit 1.1)
- unc-130 (Forkhead box protein unc-130)
